# prespliceosome

Organism: Saccharomyces cerevisiae S288C
Source: Gene Ontology annotations
Aspect: cellular component
Evidence codes: IDA direct assay

A spliceosomal complex that is formed by association of the 5' splice site and the branch point sequence with specific snRNPs. The prespliceosome includes many proteins in addition to those found in the bound snRNPs. Commitment to a given pair of 5' and 3' splice sites occurs at the time of prespliceosome formation. Prespliceosome complexes are not active for splicing, but are instead an early step in the assembly of a spliceosomal complex.

Genes annotated directly (1):
- URN1 (Urn1p): part of, IDA PMID:19941820

Further genes annotated to more specific terms (30):
SNU56, SNP1, SNU71, SYF2, LEA1, PRP40, SME1, MSL1, LSM7, LUC7, PRP21, SMD3, PRP9, RSE1, CLF1, NAM8, PRP11, SMX2, HSH155, SMD1, MUD2, MUD1, SYF1, HSH49, YHC1,
CUS1, SMD2, PRP42, PRP39, SMB1

Identifier: GO:0071010
Synonyms: prespliceosomal complex
Parent terms: is a spliceosomal complex
Child terms with annotated genes: U2-type prespliceosome (31)
